# Natural killer cell, Breast, Breast Cancer

Organism: Homo sapiens
Source: CellMarker 2.0
Tissue: Breast
Condition: Breast Cancer

Marker genes (16):
- CD3G (CD3 gamma subunit of T-cell receptor complex): experiment (PMID 34611125)
- CCR7 (C-C motif chemokine receptor 7): experiment (PMID 34611125)
- KLRC1 (killer cell lectin like receptor C1): experiment (PMID 33181091, 34493872)
- CD8A (CD8 subunit alpha): experiment (PMID 34611125)
- KIR2DL3 (killer cell immunoglobulin like receptor, two Ig domains and long cytoplasmic tail 3): experiment (PMID 33457104)
- KIR2DL4 (killer cell immunoglobulin like receptor, two Ig domains and long cytoplasmic tail 4): experiment (PMID 33457104)
- KIR2DS4 (killer cell immunoglobulin like receptor, two Ig domains and short cytoplasmic tail 4 (gene/pseudogene)): experiment (PMID 33457104)
- KIR2DL1 (killer cell immunoglobulin like receptor, two Ig domains and long cytoplasmic tail 1): experiment (PMID 33457104)
- KIR3DL3 (killer cell immunoglobulin like receptor, three Ig domains and long cytoplasmic tail 3): experiment (PMID 33457104)
- KLRB1 (killer cell lectin like receptor B1): experiment (PMID 34493872, 34611125)
- CD3D (CD3 delta subunit of T-cell receptor complex): experiment (PMID 34611125)
- KIR3DL1 (killer cell immunoglobulin like receptor, three Ig domains and long cytoplasmic tail 1): experiment (PMID 33457104)
- KLRF1 (killer cell lectin like receptor F1): experiment (PMID 33181091)
- NKG7 (natural killer cell granule protein 7): experiment (PMID 34493872, 34611125)
- KLRD1 (killer cell lectin like receptor D1): experiment (PMID 34611125)
- KIR3DL2 (killer cell immunoglobulin like receptor, three Ig domains and long cytoplasmic tail 2): experiment (PMID 33457104)

Cell Ontology: CL:0000623
Papers: Metabolic-Pathway-Based Subtyping of Triple-Negative Breast Cancer Reveals Potential Therapeutic Targets. Cell metabolism 2020 (PMID 33181091) | Coagulation factor V is a marker of tumor-infiltrating immune cells in breast cancer. Oncoimmunology 2021 (PMID 33457104) | A single-cell and spatially resolved atlas of human breast cancers. Nature genetics 2021 (PMID 34493872) | Single-cell RNA sequencing reveals cell heterogeneity and transcriptome profile of breast cancer lymph node metastasis. Oncogenesis 2021 (PMID 34611125)
